# histone H3K4 demethylase activity

Organism: Bos taurus
Source: Gene Ontology annotations
Aspect: molecular function
Evidence codes: IBA biological aspect of ancestor; IEA electronic annotation

Catalysis of the removal of a methyl group from a modified lysine residue at position 4 of the histone H3 protein.

Genes annotated directly (2):
- RIOX1 (ribosomal oxygenase 1): enables, IBA
- RIOX2 (ribosomal oxygenase 2): enables, IBA

Genes annotated directly: enables, IEA (5):
KDM1A, KDM1B, KDM5A, KDM5B, KDM5C

Identifier: GO:0032453
Synonyms: histone demethylase activity (H3-K4 specific); histone demethylase activity (H3K4-specific); histone H3-K4 demethylase activity; histone H3-methyl-lysine-4 demethylase activity
Parent terms: is a histone H3 demethylase activity
Child terms with annotated genes: histone H3K4me/H3K4me2/H3K4me3 demethylase activity (4); FAD-dependent H3K4me/H3K4me3 demethylase activity (2)
